Organism: Xenopus laevis
Source: Gene Ontology annotations
Aspect: biological process
Evidence codes: ISS sequence or structural similarity

Genes annotated directly (2):
- ntmt1.L (N-terminal Xaa-Pro-Lys N-methyltransferase 1 L homeolog): acts upstream of or within, ISS
- ntmt1.S (N-terminal Xaa-Pro-Lys N-methyltransferase 1 S homeolog): acts upstream of or within, ISS

GO term: N-terminal peptidyl-serine trimethylation
The trimethylation of the N-terminal serine of proteins to form the derivative N,N,N-trimethylserine.
Identifier: GO:0035573
Parent terms: is a N-terminal protein amino acid modification
